Organism: Homo sapiens
Source: MSigDB 2026.2.Hs, WikiPathways

Members (21):
CYP3A7 HSD17B1 AKR1D1 AKR1C3 AKR1C2 HSD17B3 AKR1C1 SRD5A1 HSD3B2 HSD17B4 CYP3A4 POR HSD11B2 SRD5A2 SULT2A1 HSD17B2 HSD3B1 CYP11B1 AKR1C4 HSD11B1 CYP17A1

Gene set: WP_ANDROGEN_BIOSYNTHESIS
Androgen biosynthesis
Exact source: WP5393
